Organism: Danio rerio
Source: Gene Ontology annotations
Aspect: biological process
Evidence codes: ISS sequence or structural similarity

Genes annotated directly (1):
- nudt18 (nudix (nucleoside diphosphate linked moiety X)-type motif 18): involved in, ISS

GO term: dGDP catabolic process
The chemical reactions and pathways resulting in the breakdown of dGDP, deoxyguanosine diphosphate, (2'-deoxyguanosine 5'-diphosphate).
Identifier: GO:0046067
Synonyms: dGDP breakdown; dGDP catabolism; dGDP degradation
Parent terms: is a purine deoxyribonucleotide catabolic process; is a purine deoxyribonucleoside diphosphate catabolic process; is a deoxyribonucleoside diphosphate catabolic process; is a dGDP metabolic process
